Organism: Homo sapiens
Source: Harmonizome dataset Pathway Commons Protein-Protein Interactions
Set type: interacting protein
Association: protein-protein associations from low-throughput or high-throughput protein-protein interaction data
Measurement: association by data aggregation

Genes (10):
- HNF4A (hepatocyte nuclear factor 4 alpha)
- MAX (MYC associated transcriptional regulator X)
- MYC (MYC proto-oncogene, bHLH transcription factor)
- SUV39H1 (SUV39H1 histone lysine methyltransferase)
- TAF1 (TATA-box binding protein associated factor 1)
- THOC3 (THO complex subunit 3)
- THOC5 (THO complex subunit 5)
- TNNT1 (troponin T1, slow skeletal type)
- ZBTB9 (zinc finger and BTB domain containing 9)
- ZSCAN1 (zinc finger and SCAN domain containing 1)

Gene set: ZKSCAN5
zinc finger with KRAB and SCAN domains 5. This gene encodes a zinc finger protein of the Kruppel family. The protein contains a SCAN box and a KRAB A domain. A similar protein in mouse is differentially expressed in spermatogenesis. Two alternatively spliced transcript variants differing only in the 5' UTR have been described. Additional variants have been found, but their full-length sequences have not been determined. [provided by RefSeq, Jul 2008] (NCBI Entrez Gene Database, 23660)
Link: http://www.ncbi.nlm.nih.gov/gene/23660
